# TBX3 (T-box transcription factor 3)

Organism: Homo sapiens
Source: ChEA3 tissue library, upper GI
Content: genes co-expressed with the factor in samples of this tissue

Co-expressed genes (300):
NOS1, ETV1, CRABP1, NPY, MAP1B, VIP, PTPRR, RP3-422G23.4, HOXD4, ENC1, BAALC, NEFL, NGB, CARTPT, FRG1KP, GAL, PRPH, RET, NCOA7, HAND2, GNAO1, NDRG4, MAPT, TMEM196, ATP6V1G2,
MAP2, GAP43, RUNDC3B, DNER, TAGLN3, TMEFF2, LRRN3, OR5AO1P, ABHD17AP5, RP11-541M12.3, TMEM255A, ANKRD26P2, PDC, ACTR3BP3, TMEM108, ST13P11, CHGB, UNC13A, HS6ST3, DPYSL3, CRMP1, GNG8, NKAIN1, DNAJC6, TAL2,
NEFM, NPY2R, LTK, NCAM1, FAAHP1, SCN2A, CITED1, DACT1, SYNGR3, GNG2, FNBP1L, SCG3, KATNAL1, RPSAP40, CHODL, LARP7P4, CALM2, CDH12, SCG2, ELAVL4, L1CAM, CHST8, UCHL1, PGM2L1, JPH4,
BRSK1, ENO2, MAPK8IP1, STMN2, CD1D, ARPP21, RP11-462D18.2, ACR, PENK, APLP1, MKX, CDH2, GCNT1P3, CNGB1, PPP1R1A, LIX1, RTN1, PHOX2B, TCEAL2, DUTP3, CHRNA3, RHOT1P3, OR14C36, FIMP1, SIRPD,
AMER2, PRDX2P1, CARMIL3, RTN3P1, ANK2, SYBU, PRLHR, MAP7D2, RAB3B, PCDHA3, AC006994.3, TLX2, DPYSL5, ATP1A3, CHL1, TUBA1A, TUBB2A, DBIL5P, SCN9A, CTD-3105H18.4, RP11-165N19.2, KIF26A, RBM24, GARNL3, KIF1A,
ASL, HSPA8P18, PTGER3, TRIM67, RNF19BPY, NRG3, MSH4, DRGX, SEMA3E, ENHO, KIF3A, INA, SLC1A2, PLPP4, TUBB3, SYT4, ERVFRD-1, SLC25A4, IQSEC3, UBE2QL1, PCSK2, NANOS3, RP11-420J11.1, SEZ6L2, TMOD2,
CORO2B, RNF157, SYT7, KRT18P17, TAPT1, SCN3B, SEZ6L, ST3GAL6, PCBP3, TUBB2B, MLLT11, DIRAS3, UNC5D, ELOCP31, NAP1L5, ELAVL3, CDKL2, ZDHHC22, C14orf132, CCDC184, ELOVL2, CAMTA1, RUFY3, PCDHA10, SV2C,
GRK3, OGFOD1P1, RIMBP2, FAM241B, NRXN1, KIFAP3, TMEM59L, BEX2, OLFM2, RP1-281H8.3, IFIT1B, CALM1, FRRS1L, MAB21L1, VAT1L, UNC5A, RP11-350G24.2, LRRC8B, GPR32, TMEM121B, DCX, CALY, CEND1, HOXD3, PTPMT1,
RAB6B, BEX4, PCSK1N, CAP2, SYT3, BEX1, SCGN, OSTN, PHYHIPL, RP11-2J18.1, SORCS1, NSG1, KIF5A, ODAD4, KIF21A, PPARGC1A, MEGF11, SCN8A, RPL36AP43, FRMD3, MYO5A, VPS33B, SLIT1, LRRTM2, NCAM2,
ATG5, SNAP91, STMN1, EPM2AIP1, NF1P3, NOL4L, RABIF, DEPDC4, RP1-49C23.1, TMEM198, CAMKV, STX7, KIAA1549, C8orf89, MAP6, SYN2, NF1P5, YWHAH, CHD5, PRSS3, PAFAH1B3, CUX2, MAPK10, MAP1LC3A, RP11-1G11.2,
PCDH15, RP11-154D3.1, CRIP2, AC002056.3, SCCPDH, ASB12, RP11-460E7.8, ARC, ACHE, RP11-1018J11.1, CNR1, OBSCN-AS1, MSANTD3-TMEFF1, GARIN6, CLASP2, ATCAY, CEP15, VDAC1P4, CIAO2AP1, RP11-65E22.2, DLL3, ASIC2, BRSK2, KLHL1, ZCCHC12,
NTNG2, CCDC177, STK32B, TRPV2, ZNF155, SLC8A3, KIF5C, GABRB3, AC006042.8, CCNI, DPF3, AC104651.2, CHRNA2, BTBD8, GRIA2, JPT1, RP11-452G18.1, GPR37L1, PDLIM5, SGIP1, VAMP2, TBCB, RP3-445O10.1, MYT1L, SARAF
